Organism: Homo sapiens
Source: miEAA, miRTarBase mature

microRNAs (39):
hsa-let-7a-5p hsa-miR-1-3p hsa-miR-1-5p hsa-miR-122-5p hsa-miR-125a-5p hsa-miR-125b-5p hsa-miR-128-3p hsa-miR-132-3p hsa-miR-133a-3p hsa-miR-133a-5p hsa-miR-133b hsa-miR-135a-5p hsa-miR-137-3p hsa-miR-145-5p hsa-miR-146a-5p hsa-miR-146b-5p hsa-miR-155-5p hsa-miR-16-5p hsa-miR-200a-3p hsa-miR-21-5p hsa-miR-218-5p hsa-miR-219a-5p hsa-miR-27a-3p hsa-miR-27a-5p hsa-miR-27b-3p
hsa-miR-2861 hsa-miR-301b-3p hsa-miR-302b-3p hsa-miR-30a-5p hsa-miR-335-5p hsa-miR-3622b-5p hsa-miR-491-5p hsa-miR-520b-3p hsa-miR-520e-3p hsa-miR-542-5p hsa-miR-574-3p hsa-miR-7-1-3p hsa-miR-7-5p hsa-miR-875-5p

microRNA set: EGFR
